GO term: ATPase-coupled intramembrane lipid carrier activity
Species: Escherichia coli K-12
Database: Gene Ontology annotations
Description: Catalysis of the movement of lipids from one membrane leaflet to the other, driven by ATP hydrolysis. This includes flippases and floppases.
Identifier: GO:0140326
Parent terms: is a intramembrane lipid carrier activity; is a ATP-dependent activity
Child terms with annotated genes: floppase activity (1)
Aspect: molecular function
Evidence codes: IDA direct assay

Complexes and other annotated entities (1):
- MlaFEDB lipid transport complex: enables, IDA PMID:27529189

Further genes annotated to more specific terms (1):
msbA
